abnormality of upper limb metaphysis
Homo sapiens, Harmonizome dataset GWASdb SNP-Phenotype Associations

An anomaly of one or more metaphyses of the arms. (Human Phenotype Ontology, HP_0009809)

Link: http://jjwanglab.org/gwasdb/gwasdb2/gwasdb2/go_trait/HP:0009809
Set type: phenotype
Association: gene-phenotype associations by manual GWAS curation
Measurement: genetic association by data aggregation from genome-wide association and other genetic association studies

Genes (365):
HLA-DRA, IL23R, STAT4, TSBP1, LPP, ATG16L1, NOTCH4, TNXB, BLTP1, OTUD3, ATXN2, ITGAM, HLA-DPA1, ERBB3, BAG6, TAP2, MCCD1, CARINH, HLA-F-AS1, EHMT2, CLEC16A, HLA-DMB, C2, NAA25, CD58,
NKX2-3, ETS1, CTSH, HLA-DQA2, HLA-DQB2, HLA-DRB4, IL13, EVI5, TAGAP, ZGPAT, CFB, TRAF1, TNFRSF1A, TNFSF14, AHI1, TNPO3, LACC1, BTNL2, PUS10, TNIP1, HLA-DQA1, TNFAIP3, GSDMB, CEP43, MST1,
MMEL1, BACH2, GLIS3, ANKRD55, CD86, SIRPG, IL2RA, HLA-DMA, CCR6, CD69, IFIH1, PRKD2, CYP24A1, METTL1, CDSN, PSORS1C1, POU5F1, CTLA4, CBLB, STAT3, SP140, PTPN2, TNFSF15, TCF19, SLC30A7,
KIF1B, BANK1, RNF5, BRD2, NCOA5, SPRED2, PPT2, CDKAL1, ZMIZ1, STAT2, LOC100506459, ITLN1, JAZF1, INAVA, ATXN2L, AGAP2, HORMAD2, SBNO2, DHX16, ICOSLG, AGER, TIMMDC1, MALT1, CD247, CD6,
IGF2, PHRF1, DKKL1, MAPK1, ZNF767P, SKAP2, ICOS, RNASEL, HLA-DPB1, PXK, PLEK, PVT1, ARHGAP31, CD40, CLECL1, CD226, SPATA2, MPV17L2, MERTK, C6orf15, ADAD1, SLC15A2, UBASH3A, BATF, CIMAP1B,
IL7R, CTNNA3, MLANA, ZFP90, LOC100506047, SLC44A4, IL17REL, MACIR, FAM107A, HLA-F, RPS6KB1, KCNMA1, ZBTB46, MANBA, SOX5, PRRC2A, HSPA1L, WHR1, MGAT5, EPS15L1, SKIC2, HCG22, HACE1, PRKRA, SPEF2,
LOC100294145, NELFE, SAE1, AK5, SUMF1, MSH5, MPHOSPH9, MYNN, SNHG28, TMEM39A, CLSTN2, SYK, GRB10, ARHGEF10, GPC5, PVR, ZNF433, KIF21B, VAV2, TRIM31, KANK1, MUCL3, LINC01551, ASAP1, PDZRN4,
CSMD1, LEKR1, NDFIP1, DNAJB11, RAPGEF5, RPL5, RREB1, RELN, FCRL3, NRXN1, MOG, C1GALT1, ALPK2, TRIM2, EGFL6, CHST12, PLCL2, NLRP11, CARMIL1, SLC24A3, TIAM1, TOGARAM2, TLL1, PCSK5, YWHAG,
MET, AXDND1, OPCML, TG, KPNB1, IL12A, LOC100506023, NCKAP5, GPR75-ASB3, SAMD12, VTI1A, POPDC3, POU2F3, FHIT, DDX39B, IMMP2L, HSDL1, ETV6, CDH18, PCDH7, DYSF, DIPK1A, ELMO1, ERBB4, PHACTR2,
HS6ST3, TRIM10, HDAC9, SDCBP2, NXN, TBC1D4, CLDN14, RNF213, PARD3B, TNKS, SMAD3, EFNA5, APBB1IP, MCTP2, CNDP2, GRM7, DGKQ, DPPA2, PKIA, HEMK1, RBMS3, CCHCR1, MAML3, GATC, CYFIP1,
NKAIN2, ALDH1A2, EVA1A, HSD17B2, CD300A, ZNF423, NSD1, CASK, COL27A1, SLIT3, NPHS2, DENND1A, ERG, TGFBR3, LRRC4C, PSORS1C2, ANKRD26P3, GRIK1, NRG1, GALNT17, CTNND2, STX8, E2F5, MAGEB10, TNP2,
RBFOX1, TRAPPC9, ST6GALNAC3, LOC388210, CACNA2D1, CPVL, MUC22, PTCHD1-AS, CPE, KSR2, ARHGEF12, CADM2, MUC21, SYN3, ZBTB20, CRACD, CPNE4, AACS, RIN2, BABAM2, ARHGEF3, TRIM26, ASB3, APOM, DNAAF4,
A2ML1, PLXNA2, CNTN6, ROBO2, OSBP2, NCF4, IL6, EPHA6, SFSWAP, LOC158435, RPS6KA1, ARHGAP17, PPP3CA, ZFP69, IL7, RAB3B, HNRNPLL, RRP1B, ALK, ARMC9, GFI1, AGBL1, KDM4C, TSPAN16, IRAK2,
GRIK4, GIMAP1-GIMAP5, DSCAML1, NOL10, TENM4, CENPM, AGPAT1, CHODL, RSPO2, NPAS3, C1QB, SUSD3, DOCK2, SORBS2, CADPS2, FBXO32, USP8, HPGDS, DNM3, LRRK1, UNC5B, PTGER3, CTNNA2, ICAM3, PDZD2,
CDH11, TTYH2, IL12RB2, HAPLN1, COL25A1, PAK5, TAFA1, MXD1, HDGFL3, DIAPH1, CYB5B, LOC440600, KLRB1, DSCAM, STK39
